Organism: Homo sapiens
Source: Gene Ontology annotations
Aspect: biological process
Evidence codes: IBA biological aspect of ancestor; IDA direct assay; IEA electronic annotation; IMP mutant phenotype; ISS sequence or structural similarity

Genes annotated directly (20):
- CSNK1D (casein kinase 1 delta): acts upstream of or within, IMP (occurs in retinal pigment epithelial cell) PMID:24648492 | involved in, IBA
- TOGARAM1 (TOG array regulator of axonemal microtubules 1): involved in, ISS
- C2CD3 (C2 domain containing 3 centriole elongation regulator): involved in, IMP PMID:23769972
- DCTN1 (dynactin subunit 1): involved in, IMP PMID:25774020
- PIBF1 (progesterone immunomodulatory binding factor 1): involved in, IMP PMID:23110211
- ENKD1 (enkurin domain containing 1): involved in, IMP PMID:35301795; IEA
- TMEM107 (transmembrane protein 107): involved in, IMP PMID:26595381; IBA; IEA
- DISC1 (DISC1 scaffold protein): acts upstream of or within, IMP PMID:20531939
- TTC8 (tetratricopeptide repeat domain 8): involved in, IEA; IBA
- BBS10 (Bardet-Biedl syndrome 10): involved in, IMP PMID:17980398
- TMEM17 (transmembrane protein 17): involved in, IMP PMID:26982032; IBA
- PCM1 (pericentriolar material 1): involved in, IMP (part of retinal pigment epithelial cell) PMID:23789104; IBA
- BBS1 (Bardet-Biedl syndrome 1): involved in, IMP PMID:17980398; IEA; IBA
- BBS4 (Bardet-Biedl syndrome 4): involved in, ISS
- CEP89 (centrosomal protein 89): involved in, IMP (part of retinal pigment epithelial cell) PMID:23789104
- ARL13B (ARF like GTPase 13B): involved in, ISS; IBA; IEA
- VANGL2 (VANGL planar cell polarity protein 2): involved in, ISS
- CCDC13 (coiled-coil domain containing 13): acts upstream of or within, IDA PMID:24816561 | involved in, IBA
- FUZ (fuzzy planar cell polarity protein): involved in, IMP PMID:21840926; IBA
- CEP250 (centrosomal protein 250): involved in, IMP (part of retinal pigment epithelial cell) PMID:23789104

Genes annotated directly: involved in, IBA (14):
IFT88 RPGRIP1 CEP290 RPGRIP1L CC2D2B TMEM80 IFT57 TMEM216 ARL13A GORAB NPHP1 IFT122 CC2D2A TBC1D32

Genes annotated directly: involved in, IEA (6):
CEP126, BBS7, KCNF1, KCNQ1, KCNJ10, BBS2

GO term: non-motile cilium assembly
The aggregation, arrangement and bonding together of a set of components to form a non-motile cilium.
Identifier: GO:1905515
Synonyms: non-motile cilium formation; nonmotile cilium assembly; nonmotile cilium formation
Parent terms: is a cilium assembly
